Organism: Xenopus laevis
Source: Alliance of Genome Resources disease annotations
Evidence codes: IEA electronic annotation

Associated genes (1):
- clcn7.L (chloride channel, voltage-sensitive 7 L homeolog): implicated via orthology, IEA based on CLCN7 (Hsa)

Disease: autosomal recessive osteopetrosis 4
An osteopetrosis characterized by autosomal recessive inheritance that has material basis in homozygous or compound heterozygous mutation in the CLCN7 gene on chromosome 16p13.
Identifier: DOID:0110944
Synonyms: infantile malignant osteopetrosis 2; OPTB4
Parent terms: is a autosomal recessive disease; is a osteopetrosis
